GO term: positive regulation of gene expression (part 2 of 2)
Species: Mus musculus
Database: Gene Ontology annotations
Description: Any process that increases the frequency, rate or extent of gene expression. Gene expression is the process in which a gene's coding sequence is converted into a mature gene product (protein or RNA).
Identifier: GO:0010628
Parent terms: is a regulation of gene expression; is a positive regulation of macromolecule biosynthetic process
Regulates: positively regulates gene expression
Child terms with annotated genes: positive regulation of cytokine production (587); positive regulation of production of molecular mediator of immune response (132); negative regulation of heterochromatin formation (11); positive regulation of RNA splicing (49); positive regulation of translation (174); negative regulation of post-transcriptional gene silencing (20); negative regulation of gene silencing by regulatory ncRNA (23); positive regulation of oxytocin production (1); zygotic genome activation (1); positive regulation of gene expression, epigenetic (59); negative regulation of mRNA catabolic process (84); positive regulation of protein maturation (31); positive regulation of miRNA processing (5); positive regulation of 3'-UTR-mediated mRNA stabilization (7)
Aspect: biological process
Further genes annotated only to more specific terms: 821
Evidence codes: IBA biological aspect of ancestor; IDA direct assay; IEA electronic annotation; IEP expression pattern; IGI genetic interaction; IMP mutant phenotype; ISO sequence orthology; ISS sequence or structural similarity; TAS traceable author statement

Genes annotated directly, continued:
- Pik3cb: acts upstream of or within, ISO PMID:25139353
- Pik3cd: acts upstream of or within, IMP PMID:24009720 | involved in, IEA; ISO
- Pkd2: involved in, IMP PMID:20181743
- Plag1: involved in, IDA PMID:19808959
- Plcg2: acts upstream of, ISO | acts upstream of or within, ISO | involved in, IEA
- Plp1 (proteolipid protein (myelin) 1): acts upstream of or within, IMP PMID:1373175 | involved in, IMP (has input Sirt2) PMID:17634366
- Pmp22: acts upstream of or within, IMP PMID:16436605
- Pou3f1: involved in, IDA PMID:15713637
- Pou4f1: involved in, IDA PMID:8972215
- Pou5f1: acts upstream of or within, IDA PMID:17938240 | involved in, IDA PMID:23495099
- Ppard: involved in, IMP PMID:22040534
- Pparg: acts upstream of or within, IGI with Bmp2 (has input Apoe; occurs in smooth muscle cell of the pulmonary artery; part of cellular response to BMP stimulus) PMID:18382765; ISO | involved in, IGI with Lrp1 (has input Tgfb1; occurs in pulmonary artery; has input Ccn2; occurs in pulmonary artery; has input Nox4) PMID:31023188; ISO
- Ppp1r15a: involved in, IDA (has input Trp53) PMID:14635196
- Ppp3ca: involved in, IDA (has input Hand2) PMID:24161931
- Prdm1: acts upstream of or within, IDA PMID:18622394
- Prkaa1: acts upstream of or within, IMP PMID:23926128
- Psg18: acts upstream of or within, IDA (has input Il10) PMID:10940872
- Psg23: acts upstream of or within, IDA (positively regulates gene expression; has input Vegfa) PMID:18753609; IDA (positively regulates gene expression; has input Tgfb1) PMID:18753609
- Ptgfr: involved in, IDA PMID:21668646
- Ptpn22 (protein tyrosine phosphatase, non-receptor type 22 (lymphoid)): involved in, IMP (occurs in myeloid dendritic cell; has input Ifna1; has input UniProtKB:Q8VCH4; part of positive regulation of toll-like receptor 9 signaling pathway; occurs in liver) PMID:23871208; IMP (happens during cellular response to muramyl dipeptide; occurs in myeloid dendritic cell; has input UniProtKB:Q8K3Z0; has input Ifng) PMID:23991106; ISO
- Qki: acts upstream of or within, IMP PMID:1373175
- Rab3gap1 (RAB3 GTPase activating protein subunit 1): involved in, IDA (occurs in brain; has input Rab3gap2) PMID:16782817
- Ramp2: involved in, IMP (has input Cdh5; has input Cldn1; has input Col4a1) PMID:18097473; ISO
- Rara: involved in, IMP PMID:19752193
- Rarg: acts upstream of or within, IDA (has input Acan) PMID:19389355
- Rbbp9: acts upstream of or within, IDA (occurs in fibroblast; occurs in lung; has input Il33) PMID:32484881; IDA (occurs in fibroblast; occurs in lung; has input Ptges) PMID:32484881; IDA (occurs in fibroblast; occurs in lung; has input Ptger2) PMID:32484881; IDA (occurs in fibroblast; occurs in lung; has input Ptgs2) PMID:32484881
- Rbm4b (RNA binding motif protein 4B): acts upstream of or within, IDA PMID:17264215
- Rbpj: acts upstream of or within, IMP PMID:23117660
- Rest: involved in, IDA PMID:10490617; IDA PMID:11039732; IMP PMID:29961578
- Ret: acts upstream of or within, IMP PMID:22897442
- Rims1: involved in, IGI with Rims2 (has input Unc13a; occurs in hippocampal neuron) PMID:21262469
- Rims2: involved in, IGI with Rims1 (has input Unc13a; occurs in hippocampal neuron) PMID:21262469
- Robo1: involved in, IDA (has input Hes1; occurs in outflow tract; happens during heart valve development) PMID:25691540; IDA (has input Notch1; occurs in outflow tract; happens during heart valve development) PMID:25691540; IDA (has input Heyl; occurs in outflow tract; happens during heart valve development) PMID:25691540; IDA (has input Hey1; occurs in outflow tract; happens during heart valve development) PMID:25691540; 1 more
- Rock2: involved in, IMP (has input Acta2; occurs in fibroblast of cardiac tissue; part of regulation of angiotensin-activated signaling pathway; has input Fgf2; occurs in fibroblast of cardiac tissue) PMID:28679962; ISO; IEA
- Rps6ka2: acts upstream of or within, IDA (has input Klk1b26) PMID:16585392
- Runx2: acts upstream of or within, IDA PMID:21324897 | involved in, IDA (part of osteoblast differentiation; has output Ibsp) PMID:21930712
- Scx: involved in, IMP PMID:18802027; IDA PMID:19362560; IDA (has input Col2a1) PMID:19828133; IMP PMID:20059955; 1 more
- Setd1a: involved in, IMP (part of regulation of erythrocyte differentiation) PMID:27141965
- Sgms1os1 (Sgms1 opposite strand transcript 1): acts upstream of or within, IDA PMID:24101522
- Sh3pxd2b: involved in, IMP (has input Pparg; has input Adipoq; occurs in mesenchymal cell; occurs in bone marrow; positively regulates fat cell differentiation) PMID:27711054
- Shh: acts upstream of or within, IMP (has input Fgf8) PMID:11118883 | involved in, IMP PMID:16396903
- Slc11a1: acts upstream of or within, IMP PMID:16470178
- Slc24a3: acts upstream of or within, IMP (has input UniProtKB:A0A0J9YMK6; occurs in male organism; occurs in duodenum) PMID:28602864; IMP (has input Pth1r; occurs in male organism; occurs in kidney) PMID:28602864; IMP (has input S100g; occurs in male organism; occurs in duodenum) PMID:28602864
- Slc24a4: acts upstream of or within, IMP (occurs in olfactory epithelial cell; has input Omp; part of olfactory nerve maturation) PMID:28053034
- Slc2a10: acts upstream of or within, ISO
- Slc6a4: involved in, IMP PMID:19308295
- Smad1: acts upstream of or within, IMP PMID:18622394
- Smad2: acts upstream of or within, IMP PMID:23152446
- Smo: acts upstream of or within, IMP PMID:23680462 | involved in, IEA; ISO
- Sox11: involved in, IMP PMID:19808959; IEA; ISO
- Sox17: acts upstream of or within, IMP (positively regulates gene expression) PMID:17940068; IMP (positively regulates gene expression) PMID:20123909
- Sox8: acts upstream of or within, IGI with Sox9 PMID:19124014
- Sox9: acts upstream of or within, IGI with Sox8 PMID:19124014 | involved in, ISO; IEA
- Spi1: involved in, IMP (occurs in microglial cell; has input Cd33; has input Tyrobp; occurs in microglial cell; occurs in microglial cell) PMID:28628103
- Srpk2: involved in, IDA PMID:19592491
- Stap1: involved in, IDA (has input Nos2) PMID:19100238
- Stat3: involved in, IGI with Ldlr (has input RNAcentral:URS0000329B12_10090; occurs in arch of aorta) PMID:24255059; IEA; ISO
- Stat4: acts upstream of or within, IGI with Tbx21 PMID:22851706
- Tbx21: acts upstream of or within, IGI with Stat4 PMID:22851706
- Tcf12: acts upstream of or within, IMP (positively regulates gene expression; has input Trbv13-2) PMID:18958875
- Tcf23: acts upstream of or within, ISO PMID:24571987
- Tcf3: acts upstream of or within, IMP (positively regulates gene expression; has input Trbv13-2) PMID:18958875 | involved in, ISO
- Tfap2a: involved in, IDA PMID:15475956
- Tgfb1: acts upstream of or within, IDA (has input Ptgs2) PMID:17293613 | involved in, IDA (occurs in microvascular endothelial cell; has input Acta2; has input UniProtKB:P22777) PMID:21984612; IMP (occurs in aortic valve; has input Col2a1) PMID:26634652; IMP (occurs in aortic valve; has input Sox9) PMID:26634652; IMP (occurs in aortic valve; has input Smad2) PMID:26634652; 2 more
- Tgfb2: involved in, IDA PMID:18498113; IDA (occurs in microvascular endothelial cell; has input UniProtKB:P22777; has input Snai1; has input Fn1; has input Mmp2) PMID:21984612
- Tgfb3: involved in, IDA (occurs in microvascular endothelial cell; has input Acta2; has input UniProtKB:P22777) PMID:21984612
- Ticam1: involved in, IGI with UniProtKB:P05067-PRO_0000000092 (occurs in microglial cell; has input Ccl5) PMID:20037584; IMP (occurs in macrophage; positively regulates leukocyte activation involved in inflammatory response; part of cellular response to low-density lipoprotein particle stimulus; has input Ccl5) PMID:20037584
- Tlr4: acts upstream of or within, IMP (occurs in vascular associated smooth muscle cell; occurs in thoracic aorta; part of cellular response to lipopolysaccharide; part of inflammatory response; has input Il1b) PMID:21880694; IMP (part of wound healing involved in inflammatory response; occurs in carotid artery segment; occurs in vascular associated smooth muscle cell; has input Il1b; part of wound healing involved in inflammatory response) PMID:21880694 | involved in, IGI with UniProtKB:P05067-PRO_0000000092 (occurs in microglial cell; has input Il1b; part of cellular response to amyloid-beta) PMID:20037584; IGI with UniProtKB:P05067-PRO_0000000092 (occurs in microglial cell; has input Ccl5) PMID:20037584; IGI with Tlr6 (occurs in macrophage; positively regulates leukocyte activation involved in inflammatory response; part of cellular response to low-density lipoprotein particle stimulus; has input Cxcl1; occurs in macrophage) PMID:20037584; IMP (occurs in macrophage; positively regulates leukocyte activation involved in inflammatory response; part of cellular response to low-density lipoprotein particle stimulus; has input Il1b) PMID:20037584; 2 more
- Tlr6: involved in, IGI with UniProtKB:P05067-PRO_0000000092 (occurs in microglial cell; has input Il1b; part of cellular response to amyloid-beta) PMID:20037584; IGI with UniProtKB:P05067-PRO_0000000092 (occurs in microglial cell; has input Ccl5) PMID:20037584; IGI with Tlr4 (occurs in macrophage; positively regulates leukocyte activation involved in inflammatory response; part of cellular response to low-density lipoprotein particle stimulus; has input Cxcl1; occurs in macrophage) PMID:20037584; IMP (occurs in macrophage; positively regulates leukocyte activation involved in inflammatory response; part of cellular response to low-density lipoprotein particle stimulus; has input Il1b) PMID:20037584
- Tmed2 (transmembrane p24 trafficking protein 2): acts upstream of or within, IMP (has input Tmed7) PMID:20178780; IMP (has input Tmed9) PMID:20178780; IMP (has input Tmed10) PMID:20178780
- Tmem119: involved in, IMP (has input Col1a1; has input Spp1; has input Runx2; has input Sp7) PMID:22416756; IDA (has input Runx2; has input Sp7; has input Alppl2; has input Bglap; has input Bmp2) PMID:22579779
- Tmem135: acts upstream of or within, ISO PMID:21151927
- Tnc: acts upstream of or within, IDA PMID:19690384 | involved in, IMP PMID:19690384
- Tnf (tumor necrosis factor): acts upstream of, ISO | acts upstream of or within, ISO | involved in, IDA (occurs in astrocyte; has input Bace1) PMID:17255335; IDA (occurs in microglial cell; has input Cd36; occurs in microglial cell; has input UniProtKB:Q9JHR7) PMID:18941241; ISO; IEA
- Tnfsf11: acts upstream of or within, IDA (has input Fos) PMID:17442941; IDA PMID:19715671
- Trem2 (triggering receptor expressed on myeloid cells 2): acts upstream of or within, ISO | involved in, IGI with UniProtKB:P10636 (occurs in microglial cell; has input Apoe; occurs in microglial cell; has input Cst7; occurs in microglial cell) PMID:29073081; IEA
- Trim24: acts upstream of or within, IGI with Rara PMID:18026104; IMP PMID:18026104
- Trim6: involved in, IMP (occurs in embryonic stem cell; has input Nanog) PMID:22328504; IMP (occurs in lung; happens during cellular response to virus; has input Ikbke) PMID:24882218; IMP (happens during response to interferon-beta) PMID:24882218
- Trp53inp1: involved in, IMP (part of response to transforming growth factor beta; has input Casp3; occurs in fibroblast of cardiac tissue) PMID:26589288
- Trpv4: involved in, IMP (occurs in adipocyte; has input Ccl7; has input Timp1; has input Tlr2; has input UniProtKB:P29533) PMID:23021218
- Ttc21b: acts upstream of or within, IMP (occurs in arcuate nucleus; has input Pomc) PMID:27482817
- Tug1: acts upstream of or within, IDA (has input Ppargc1a) PMID:27760051; IMP (has input Ppargc1a) PMID:27760051
- Tyrobp: involved in, IMP (part of response to axon injury; occurs in microglial cell; part of microglial cell activation involved in immune response; has input Cd68) PMID:25690660; IMP (part of response to axon injury; occurs in microglial cell; part of microglial cell activation involved in immune response; has input Cd86) PMID:25690660
- Ubr5: acts upstream of or within, ISO PMID:18076571
- Vash1: acts upstream of or within, ISO PMID:23056314
- Vim: involved in, IMP (has input Plvap) PMID:19420356
- Vps35: involved in, IMP (has input Lamp2) PMID:26203154; IMP (occurs in striatum; has input Vps26a; occurs in hippocampal formation; has input Vps26a; occurs in cortex) PMID:26203154; IEA; ISO
- Vstm2a: involved in, IMP PMID:28052263; IEA; ISO
- Whrn: acts upstream of or within, IDA PMID:21212183
- Wnt10a: acts upstream of or within, IDA (has input Dspp) PMID:17286598
- Wnt3: acts upstream of or within, IDA (positively regulates gene expression) PMID:19690384 | involved in, IEA; ISO
- Wnt5a: involved in, IMP (has input Nfkbia; occurs in cerebral cortex neuron; has input Map3k14; occurs in cerebral cortex neuron) PMID:21857966
- Wnt6: acts upstream of or within, IDA (has input Sfrp2) PMID:11948913; IDA (has input Cdh1) PMID:11948913; IDA (has input Pax2) PMID:11948913; IDA (has input Pax8) PMID:11948913; 2 more | involved in, IEA; ISO
- Wnt7a: acts upstream of or within, IDA PMID:19129494
- Wnt7b: acts upstream of or within, IMP PMID:19690384
- Wnt8b: acts upstream of or within, IMP (positively regulates gene expression; has input Wnt2b) PMID:19890917; IMP (positively regulates gene expression; has input Wnt7a) PMID:19890917
- Yy1: acts upstream of or within, IDA PMID:24101522
- Zbtb7b (zinc finger and BTB domain containing 7B): acts upstream of or within, IDA (has input Gata3) PMID:21357543 | involved in, IDA PMID:24880459; IBA
- Zc3h12a: involved in, IEA; ISO; ISS PMID:22739135
- Zfp750: acts upstream of or within, IMP PMID:37115925
- Zmpste24: acts upstream of or within, IMP PMID:27498005
- Zpr1: involved in, IMP PMID:22422766; IEA; ISO

Genes annotated directly: involved in, IEA (16):
Bcl3, Cd34, Dhx29, Dhx57, Hdac1, Ikbke, Mbip, Pabpc1l, Rhox2b, Rhox2c, Rhox2d, Rhox2f, Rhox2h, Srsf1, Stat6, Traf2

Genes annotated directly: involved in, IEA; ISO (98):
Dnmt1, Mapk9, Gsn, Csf2, Twist1, Actg1, Wnt16, Smad4, Hgs, Hoxd3, Rgcc, Ar, Inhba, Adm2, Cd28, Mllt6, Rigi, Smad3, Sfrp4, Mt3, Igf1, Ezr, Adtrp, Ddrgk1, Calcoco1,
Erp29, Vdr, Fcer2a, Nkx2-1, Rps3, Cldn19, Cd74, Fn1, Ntrk3, Gata2, Zfp804a, Rab27a, Atm, Mylk2, Agr2, Cldn3, Yap1, Odam, Mycn, Msn, Il1a, Rbms3, Cdh5, Klf4, Nr0b2,
Wnt3a, Sec16b, Tfrc, Avp, Mitf, Pkp1, Rela, Rnf207, Psen1, E2f1, P2rx7, Prkn, Mapk11, Rdx, Snf8, Phb1, Brca1, Itgb8, Ripk1, Angpt1, Slc38a2, Dgkq, Nr5a1, Ppargc1a, Rhox2g,
Atp13a2, Pid1, Ramp3, C1qtnf1, Hand2, Tada3, Ocln, Tlr9, Bmp7, Pik3r3, Spry2, Egf, Ctcfl, Stox1, Myom1, Cd3e, Bmp6, Hoxa5, Crp, Tlr3, Dnaja4, Atf2, Calcr

Genes annotated directly: involved in, ISO (117):
- Rhox10 (reproductive homeobox 10)
- Rhox3c (reproductive homeobox 3C)
- Zfp683 (zinc finger protein 683)
- Pias3 (protein inhibitor of activated STAT 3)
- Gjc2 (gap junction protein, gamma 2)
- Dnmt3b (DNA methyltransferase 3B)
- Ephb2 (Eph receptor B2)
- Ttn (titin)
- Kat6a (K(lysine) acetyltransferase 6A)
- Ddx3x (DEAD box helicase 3, X-linked)
- Itga3 (integrin alpha 3)
- Nrxn1 (neurexin I)
- Chrna7 (cholinergic receptor, nicotinic, alpha polypeptide 7)
- Rps7 (ribosomal protein S7)
- Nat8f4 (N-acetyltransferase 8 (GCN5-related) family member 4)
- Hspa1a (heat shock protein family A (Hsp70) member 1A)
- Sp1 (trans-acting transcription factor 1)
- Akt2 (Akt serine/threonine kinase 2)
- Tle1 (transducin-like enhancer of split 1)
- Tnfrsf1a (tumor necrosis factor receptor superfamily, member 1a)
- Hnrnpd (heterogeneous nuclear ribonucleoprotein D)
- Myc (Myc proto-oncogene, bHLH transcription factor)
- Serpine1 (serine (or cysteine) peptidase inhibitor, clade E, member 1)
- Fbln1 (fibulin 1)
- Musk (muscle, skeletal, receptor tyrosine kinase)
- Kif1b (kinesin family member 1B)
- Fam98b (family with sequence similarity 98, member B)
- Nat8f5 (N-acetyltransferase 8 (GCN5-related) family member 5)
- Met (met proto-oncogene, receptor tyrosine kinase)
- Fgfr4 (fibroblast growth factor receptor 4)
- App (amyloid beta precursor protein)
- Rpl5 (ribosomal protein L5)
- Hcfc1 (host cell factor C1)
- Phactr1 (phosphatase and actin regulator 1)
- Kdm3a (lysine (K)-specific demethylase 3A)
- Epb41l4b (erythrocyte membrane protein band 4.1 like 4b)
- Rhox12 (reproductive homeobox 12)
- Cdh3 (cadherin 3)
- Creb3l2 (cAMP responsive element binding protein 3-like 2)
- Hnrnpa1 (heterogeneous nuclear ribonucleoprotein A1)
- Plscr1 (phospholipid scramblase 1)
- Ccn2 (cellular communication network factor 2)
- Sval2 (seminal vesicle antigen-like 2)
- Csf1r (colony stimulating factor 1 receptor)
- Rpl11 (ribosomal protein L11)
- Pdcd5 (programmed cell death 5)
- Pip (prolactin induced protein)
- Maz (MYC-associated zinc finger protein (purine-binding transcription factor))
- Fubp3 (far upstream element (FUSE) binding protein 3)
- Cd40lg (CD40 ligand)
- Pten (phosphatase and tensin homolog)
- Amh (anti-Mullerian hormone)
- Kdm4a (lysine (K)-specific demethylase 4A)
- Hnrnpu (heterogeneous nuclear ribonucleoprotein U)
- Nr1h4 (nuclear receptor subfamily 1, group H, member 4)
- Gria1 (glutamate receptor, ionotropic, AMPA1 (alpha 1))
- Bcl11a (BCL11 transcription factor A)
- Ogt (O-linked N-acetylglucosamine (GlcNAc) transferase (UDP-N-acetylglucosamine:polypeptide-N-acetylglucosaminyl transferase))
- Mycs (myc-like oncogene, s-myc protein)
- Ercc6 (excision repair cross-complementing rodent repair deficiency, complementation group 6)
- Lims1 (LIM and senescent cell antigen-like domains 1)
- Rpl23 (ribosomal protein L23)
- Vegfa (vascular endothelial growth factor A)
- Nat8f1 (N-acetyltransferase 8 (GCN5-related) family member 1)
- Wars1 (tryptophanyl-tRNA synthetase1)
- Afdn (afadin, adherens junction formation factor)
- Fubp1 (far upstream element (FUSE) binding protein 1)
- Eng (endoglin)
- Ephb1 (Eph receptor B1)
- Ins1 (insulin I)
- Clu (clusterin)
- Il13 (interleukin 13)
- Vsir (V-set immunoregulatory receptor)
- Hmgn5 (high-mobility group nucleosome binding domain 5)
- Mapk8 (mitogen-activated protein kinase 8)
- Hnf4a (hepatic nuclear factor 4, alpha)
- Kdm4c (lysine (K)-specific demethylase 4C)
- Lamp3 (lysosomal-associated membrane protein 3)
- Clec7a (C-type lectin domain family 7, member a)
- Stat5b (signal transducer and activator of transcription 5B)
- Mad2l2 (MAD2 mitotic arrest deficient-like 2)
- Wt1 (WT1 transcription factor)
- Ins2 (insulin II)
- Optn (optineurin)
- Hspa1b (heat shock protein family A (Hsp70) member 1B)
- Tgfbr3 (transforming growth factor, beta receptor III)
- Lrp3 (low density lipoprotein receptor-related protein 3)
- Dlg1 (discs large MAGUK scaffold protein 1)
- Ptgis (prostaglandin I2 (prostacyclin) synthase)
- Nr1h2 (nuclear receptor subfamily 1, group H, member 2)
- Fam98a (family with sequence similarity 98, member A)
- Slc26a9 (solute carrier family 26, member 9)
- Ccl5 (C-C motif chemokine ligand 5)
- Ptger3 (prostaglandin E receptor 3 (subtype EP3))
- Tlr2 (toll-like receptor 2)
- Ttbk1 (tau tubulin kinase 1)
- Ager (advanced glycosylation end product-specific receptor)
- Iapp (islet amyloid polypeptide)
- Tbx1 (T-box 1)
- Crhr2 (corticotropin releasing hormone receptor 2)
- Cd46 (CD46 antigen, complement regulatory protein)
- Pou3f3 (POU domain, class 3, transcription factor 3)
- Fmr1 (fragile X messenger ribonucleoprotein 1)
- Lef1 (lymphoid enhancer binding factor 1)
- Ccr5 (C-C motif chemokine receptor 5)
- Ets1 (Ets proto-oncogene 1, transcription factor)
- Nwd1 (NACHT and WD repeat domain containing 1)
- Ptger4 (prostaglandin E receptor 4 (subtype EP4))
- Pdcd10 (programmed cell death 10)
- Nfkb1 (nuclear factor of kappa light polypeptide gene enhancer in B cells 1, p105)
- Mfn2 (mitofusin 2)
- Rhox13 (reproductive homeobox 13)
- Nat8f2 (N-acetyltransferase 8 (GCN5-related) family member 2)
- Mecp2 (methyl CpG binding protein 2)
- Jag1 (jagged 1)
- Map2k2 (mitogen-activated protein kinase kinase 2)
- Ptges3 (prostaglandin E synthase 3)

Genes annotated directly: involved in, ISO; IEA (26):
- Crh (corticotropin releasing hormone)
- Irx1 (Iroquois homeobox 1)
- Cebpb (CCAAT/enhancer binding protein beta)
- Hif1a (hypoxia inducible factor 1, alpha subunit)
- Egr1 (early growth response 1)
- Pth (parathyroid hormone)
- Prkd1 (protein kinase D1)
- Hnf1a (HNF1 homeobox A)
- Sgms1 (sphingomyelin synthase 1)
- Lcn2 (lipocalin 2)
- Trp53 (transformation related protein 53)
- Rock1 (Rho-associated coiled-coil containing protein kinase 1)
- Hspa8 (heat shock protein family A (Hsp70) member 8)
- Map2k1 (mitogen-activated protein kinase kinase 1)
- Src (src proto-oncogene, non-receptor tyrosine kinase)
- Mdm2 (MDM2 proto-oncogene)
- Hes1 (hes family bHLH transcription factor 1)
- Dhx36 (DEAH-box helicase 36)
- Reg1 (regenerating islet-derived 1)
- Rbfox2 (RNA binding protein, fox-1 homolog (C. elegans) 2)
- Ucn (urocortin)
- Star (steroidogenic acute regulatory protein)
- Kmt2a (lysine (K)-specific methyltransferase 2A)
- Sox10 (SRY (sex determining region Y)-box 10)
- Pik3r1 (phosphoinositide-3-kinase regulatory subunit 1)
- Rad21 (RAD21 cohesin complex component)

Genes annotated directly: involved in, ISS (9):
Mup5, Olfm1, Mup2, Nat8, Mup4, Mup3, Ccl3, Trappc2, Mup11

Genes annotated directly: involved in, ISS; ISO (5):
- Ank3 (ankyrin 3, epithelial)
- Zfp580 (zinc finger protein 580)
- Adam19 (ADAM metallopeptidase domain 19)
- Tesc (tescalcin)
- Sry (sex determining region of Chr Y)

Genes annotated directly: acts upstream of, ISO (8):
- Bmpr1a (bone morphogenetic protein receptor, type 1A)
- Bmpr1b (bone morphogenetic protein receptor, type 1B)
- Bmpr2 (bone morphogenetic protein receptor type 2)
- Lamtor5 (late endosomal/lysosomal adaptor, MAPK and MTOR activator 5)
- Mark1 (MAP/microtubule affinity regulating kinase 1)
- Nampt (nicotinamide phosphoribosyltransferase)
- Nts (neurotensin)
- Ntsr1 (neurotensin receptor 1)

Genes annotated directly: involved in, ISS; IEA; ISO (7):
Alox12b, Ctsh, Gas6, Med1, Nkx3-1, Ppm1f, Tgfbr1

Complexes and other annotated entities (1):
- Tenascin-C complex: involved in, IMP PMID:19690384
